Organism: Homo sapiens
Source: Enrichr library Rummagene transcription factors
Set type: gene sets mined from supplementary tables of open-access papers
Resource: https://rummagene.com/

Genes (18):
- CREB1 (cAMP responsive element binding protein 1)
- ZNF420 (zinc finger protein 420)
- VIRMA (vir like m6A methyltransferase associated)
- STAG1 (STAG1 cohesin complex component)
- PRRC1 (proline rich coiled-coil 1)
- RLIM (ring finger protein, LIM domain interacting)
- SLC36A4 (solute carrier family 36 member 4)
- ZMYM2 (zinc finger MYM-type containing 2)
- ZNF644 (zinc finger protein 644)
- KLHL9 (kelch like family member 9)
- TNPO1 (transportin 1)
- BCLAF1 (BCL2 associated transcription factor 1)
- RSBN1 (round spermatid basic protein 1)
- PHF6 (PHD finger protein 6)
- SRP72 (signal recognition particle 72)
- MAPK6 (mitogen-activated protein kinase 6)
- DDX21 (DExD-box helicase 21)
- XRCC5 (X-ray repair cross complementing 5)

Set: PMC9767930-41398 2022 2279 MOESM1 ESM.pdf-2-ZNF260 ZNF260
Study: PMC9767930
